# cortisone reductase deficiency

Organism: Danio rerio
Source: Alliance of Genome Resources disease annotations
Evidence codes: IEA electronic annotation

An endocrine system disease characterized by failure to regenerate the active glucocorticoid cortisol from cortisone resulting in adrenal hyperandrogenism.

Associated genes (2):
- hsd11b1la (hydroxysteroid 11-beta dehydrogenase 1 like a): implicated via orthology, IEA based on HSD11B1 (Hsa)
- h6pd (hexose-6-phosphate dehydrogenase/glucose 1-dehydrogenase): implicated via orthology, IEA based on H6PD (Hsa)

Identifier: DOID:0090139
Synonyms: 11-beta-hydroxysteroid dehydrogenase, type i, deficiency of; adrenal androgen excess; adrenal hyperandrogenism; CORTRD
Parent terms: is a hyperandrogenism; is a steroid inherited metabolic disorder; is a Hirsutism
Child terms with annotated genes: cortisone reductase deficiency 2 (1); cortisone reductase deficiency 1 (1)
